GO term: chaperonin-containing T-complex
Species: Bos taurus
Database: Gene Ontology annotations
Description: A multisubunit ring-shaped complex that mediates protein folding in the cytosol without a cofactor.
Identifier: GO:0005832
Synonyms: CCT particle; TriC
Parent terms: is a protein folding chaperone complex; part of cytosol
Aspect: cellular component
Evidence codes: IBA biological aspect of ancestor; IDA direct assay; IEA electronic annotation; ISS sequence or structural similarity

Genes annotated directly (11):
- CCT2 (chaperonin containing TCP1 subunit 2): part of, IDA PMID:21151115; IEA; ISS; IBA
- CCT3 (chaperonin containing TCP1 subunit 3): part of, IDA PMID:21151115; IBA; IEA
- CCT4 (chaperonin containing TCP1 subunit 4): part of, IDA PMID:21151115; IBA; IEA
- CCT5 (chaperonin containing TCP1 subunit 5): part of, IDA PMID:21151115; IBA; IEA
- CCT6A (chaperonin containing TCP1 subunit 6A): part of, IDA PMID:21151115; IBA; IEA
- CCT6B (chaperonin containing TCP1 subunit 6B): part of, IEA; IBA
- CCT7 (chaperonin containing TCP1 subunit 7): part of, IDA PMID:21151115; IBA; IEA
- CCT8 (chaperonin containing TCP1 subunit 8): part of, IDA PMID:21151115; IBA; IEA
- F1MY24: part of, IBA; IEA
- G3X861: part of, IBA; IEA
- TCP1 (t-complex 1): part of, IDA PMID:21151115; IBA; IEA

Genes annotated directly: part of, IEA (4):
MKKS, BBS10, BBS12, HSPD1
